# ZNF12 (zinc finger protein 12)

Organism: Homo sapiens
Source: ChEA3 tissue library, lung
Content: genes co-expressed with the factor in samples of this tissue

Co-expressed genes (300):
RBAK, CTA-246H3.11, CAPN7, RPL23P4, RPS20P22, PSMD7P1, SRP19, RP11-368M16.6, RPL5P7, AP000797.2, BMS1P11, AC006509.4, RPL5P20, IGBP1P1, PDS5A, BPHL, TYW1B, RND3, RMP64, SNRPGP2, RP11-392P7.1, ZNF460, DNAJC14, SP3, STAG3L3,
ZBTB41, OR13I1P, ZNF91, SNX13, PHF21A, ZNF551, CBR4, ZNF510, CSNK1A1, MIOS, TULP3, RIF1, TPGS1, CEP350, ZNF148, ZNF805, SCFD1, MED13, CAMK2D, ATP11B, ZFX, MTRNR2L8, DDX42, MIB1, TYW1,
DPY19L1P1, LRRC37A9P, ZC3H11A, RANBP2, CASK, LTN1, KDM5B, WDR75, ZBED6, ARFGEF1, UBE3A, AC083873.4, RYK, PHF3, ICE1, LACTB, ZNF233, SLC35E4, MTRNR2L1, PPP4R2, MTRNR2L12, CDK13, GTF2H2C, ZBTB33, UHRF2,
CRYBG3, ZNF443, BPTF, AL109923.1, CBLL1, MTRNR2L6, ERBIN, ZZZ3, RPL5P23, SOCS4, RBM12B, PMCHL1, HPS3, NSMCE2, USP9X, ZFP62, RP11-113C12.2, RLF, RLIM, ATF2, ZNF654, MGA, ZNF626, MYNN, PPP4R3A,
DLG1, RP4-613B23.5, NIPBL, CCDC117, FEM1B, CFAP97, SMAD5, UBA6, ZNF680, TRIP11, RP11-401L13.4, PUM1, ZNF292, ZNF254, BIRC6, PLEKHA8, ALMS1, HELZ, NRIP1, ARFGEF2, ARL5A, CSTL1, CTD-3105H18.18, SEC24A, ZNF28,
CYP2U1, ZNF160, DFFA, MTRNR2L11, CIB2, NDC80, ASH1L, FAM86C2P, ZNF644, KDM5A, NR3C1, PATJ, TTC3, TASOR2, DMXL1, PALM2AKAP2, CUL5, MTFMT, NAA15, BRAF, ZNF398, RB1CC1, ERCC6L2, TBL1XR1, UBR5,
ITGAV, ZMYM1, CHD7, TOPORS, RP9, PHF14, ETAA1, MAP3K1, USP24, LMBR1L, RBBP9, KLHL28, TCEA3, SFMBT1, ZBTB11, FNDC3B, NAA16, ARHGAP5, NADK2, PLLP, RIMBP3C, ZNF678, ZNF845, EEF1AKMT2, TMEM184C,
RBM27, PMFBP1, UBXN1, SF3B1, ZNF449, LNPK, UHMK1, NDE1, RP11-598P20.3, UBR3, KLHL11, ZFP1, ZNF451, RP11-124D2.7, WDR33, NBEAL1, SFXN4, EME1, KDELR2, PRRC1, RNF169, MAP3K2, PHIP, KDM6A, ZNF552,
GLE1, RBMX2, SUCO, NFE2L3, MTX3, PIK3CA, SLC9B1, RC3H2, CDCA4P4, EDEM3, ZNF544, YES1, G3BP1, ZNF699, HIF1A, TPR, HEATR1, BBX, KBTBD2, DHX40, POLM, PPP2R3A, ZMYM2, USP34, ZNF84,
KLHL36, DIP2B, U2SURP, ZNF107, PTPN14, DCAF17, CNOT1, MKLN1, RNMT, ZNF627, RNF113A, GTF3C3, GUF1, TRIM23, TNPO1, NSFP1, TRIP12, RBM12, SCAF8, SYTL2, PPP1R3B, PTBP3, LMBR1, FNIP1, DLEU1,
SMG1P1, OXR1, TULP4, ZNF770, NCOA2, CMTR2, CCSER2, PRR14L, DHX36, ZNF92, RPL24P4, DICER1, ARG2, ZNF354C, ERO1A, PCNX1, RASGEF1A, UBTD2, SLF2, SESN3, ZNF322, DYNC2H1, PCNX4, CAMSAP2, CTD-2381F24.1,
SPIN1, TOPBP1, PIKFYVE, RSPRY1, ARHGAP42, SLC35F2, BLTP1, LRR1, BDP1, NUP160, CEP57, ZNF180, CLTC, EMSY, RP11-454L9.2, NAA30, NSD1, INTS8, BLTP3B, ZBTB10, MTBP, NRSN1, BRWD1, SLC5A3, SLC25A36
